Organism: Homo sapiens
Source: Probes & Drugs

Targets (9):
- CCNA1 (cyclin A1): biochemical pActivity 5.62
- CDK4 (cyclin dependent kinase 4): biochemical pActivity 8.52
- CDK2 (cyclin dependent kinase 2): biochemical pActivity 5.62
- CCNA2 (cyclin A2): biochemical pActivity 5.62
- CCND1 (cyclin D1): cellular pActivity 8.52
- CCNB1 (cyclin B1): biochemical pActivity 5.25
- CCND3 (cyclin D3): biochemical pActivity 7.58
- CDK6 (cyclin dependent kinase 6): biochemical pActivity 7.58
- CDK1 (cyclin dependent kinase 1): biochemical pActivity 5.25

Compound: Imidazo pyridine derivative 3
